GO term: negative regulation of Wnt-Frizzled-LRP5/6 complex assembly
Species: Homo sapiens
Database: Gene Ontology annotations
Description: Any process that stops, prevents or reduces the frequency, rate or extent of Wnt-Frizzled-LRP5/6 complex assembly.
Identifier: GO:1904723
Synonyms: down regulation of Frizzled-LRP5/6 complex assembly; down regulation of Wnt-FZD-LRP5/6 trimeric complex assembly; down regulation of Wnt-FZD-LRP5/6 trimeric complex formation; down-regulation of Frizzled-LRP5/6 complex assembly; down-regulation of Wnt-FZD-LRP5/6 trimeric complex assembly; down-regulation of Wnt-FZD-LRP5/6 trimeric complex formation
Parent terms: is a negative regulation of protein-containing complex assembly; is a regulation of Wnt-Frizzled-LRP5/6 complex assembly
Regulates: negatively regulates Wnt-Frizzled-LRP5/6 complex assembly
Aspect: biological process
Evidence codes: IDA direct assay; IPI physical interaction; TAS traceable author statement

Genes annotated directly (1):
- DKK1 (dickkopf Wnt signaling pathway inhibitor 1): involved in, IPI with LRP6 (part of negative regulation of canonical Wnt signaling pathway) PMID:11433302; IDA PMID:11448771; IDA (part of negative regulation of canonical Wnt signaling pathway) PMID:20093360; TAS PMID:23164821
